Gene list: SGCZ
Species: Homo sapiens
Database: Harmonizome dataset NURSA Protein-Protein Interactions
Description: sarcoglycan, zeta. The zeta-sarcoglycan gene measures over 465 kb and localizes to 8p22. This protein is part of the sarcoglycan complex, a group of 6 proteins. The sarcoglycans are all N-glycosylated transmembrane proteins with a short intra-cellular domain, a single transmembrane region and a large extra-cellular domain containing a carboxyl-terminal cluster with several conserved cysteine residues. The sarcoglycan complex is part of the dystrophin-associated glycoprotein complex (DGC), which bridges the inner cytoskeleton and the extra-cellular matrix. [provided by RefSeq, Jul 2008] (NCBI Entrez Gene Database, 137868)
Link: http://www.ncbi.nlm.nih.gov/gene/137868
Set type: interacting protein
Association: protein-protein associations by co-occurrence of proteins in complexes recovered using IP-MS
Measurement: protein complex by immuno-precipitation followed by mass spectrometry

Genes (6):
- ATM (ATM serine/threonine kinase)
- TPD52L2 (TPD52 like 2)
- KIF21A (kinesin family member 21A)
- AASDH (aminoadipate-semialdehyde dehydrogenase)
- SNX25 (sorting nexin 25)
- ZNF728 (zinc finger protein 728)
